Organism: Homo sapiens
Source: Enrichr library Jensen TISSUES
Set type: genes or proteins expressed in a tissue or cell type
Resource: http://tissues.jensenlab.org/

Genes (12):
- RFLNA (refilin A)
- UPB1 (beta-ureidopropionase 1)
- CDKN1A (cyclin dependent kinase inhibitor 1A)
- ZBTB10 (zinc finger and BTB domain containing 10)
- GPR137 (G protein-coupled receptor 137)
- CHD5 (chromodomain helicase DNA binding protein 5)
- ADRM1 (ADRM1 26S proteasome ubiquitin receptor)
- PFDN1 (prefoldin subunit 1)
- CMPK1 (cytidine/uridine monophosphate kinase 1)
- TP53 (tumor protein p53)
- FARSB (phenylalanyl-tRNA synthetase subunit beta)
- DPYS (dihydropyrimidinase)

Gene list: RKO_cell
